Organism: Macaca mulatta
Source: Gene Ontology annotations
Aspect: biological process
Evidence codes: IEA electronic annotation

Genes annotated directly: involved in, IEA (5):
- FOXE3 (forkhead box E3)
- SPRED1 (sprouty related EVH1 domain containing 1)
- SPRED2 (sprouty related EVH1 domain containing 2)
- SPRY1 (sprouty RTK signaling antagonist 1)
- SPRY2 (sprouty RTK signaling antagonist 2)

GO term: negative regulation of lens fiber cell differentiation
Any process that stops, prevents or reduces the frequency, rate or extent of lens fiber cell differentiation.
Identifier: GO:1902747
Synonyms: down regulation of lens fiber cell differentiation; down regulation of lens fibre cell differentiation; down-regulation of lens fiber cell differentiation; down-regulation of lens fibre cell differentiation; downregulation of lens fiber cell differentiation; downregulation of lens fibre cell differentiation
Parent terms: is a negative regulation of epithelial cell differentiation; is a negative regulation of multicellular organismal process; is a regulation of lens fiber cell differentiation
Regulates: negatively regulates lens fiber cell differentiation
